# Epithelial cell, Uterine cervix

Organism: Homo sapiens
Source: CellMarker 2.0
Tissue: Uterine cervix
Condition: normal

Marker genes (3):
- CDH1 (cadherin 1): experiment (PMID 33645544)
- ERBB2 (erb-b2 receptor tyrosine kinase 2): experiment (PMID 33645544)
- GATA3 (GATA binding protein 3): experiment (PMID 33645544)

Cell Ontology: CL:0000066
Papers: Integrating imaging and RNA-seq improves outcome prediction in cervical cancer. The Journal of clinical investigation 2021 (PMID 33645544)
